MP:0009749 enhanced behavioral response to addictive substance
Mus musculus, Enrichr library MGI Mammalian Phenotype 2017

Set type: genes associated with a phenotype

Genes (10):
- Oprm1 (opioid receptor, mu 1)
- Slc18a2 (solute carrier family 18 (vesicular monoamine), member 2)
- Nr4a2 (nuclear receptor subfamily 4, group A, member 2)
- Nos1 (nitric oxide synthase 1, neuronal)
- Atp1a3 (ATPase, Na+/K+ transporting, alpha 3 polypeptide)
- Atp1a1 (ATPase, Na+/K+ transporting, alpha 1 polypeptide)
- Slc6a2 (solute carrier family 6 (neurotransmitter transporter, noradrenalin), member 2)
- Prkar2b (protein kinase, cAMP dependent regulatory, type II beta)
- Cckbr (cholecystokinin B receptor)
- Taar1 (trace amine-associated receptor 1)
